Set: Erythroleukemia_cell (part 2 of 2)
Species: Homo sapiens
Database: Enrichr library Jensen TISSUES
Set type: genes or proteins expressed in a tissue or cell type
Resource: http://tissues.jensenlab.org/

Genes, continued:
NCAPH, NCAPH2, NCBP1, NCBP2, NCBP3, NCDN, NCK1, NCK2, NCKAP5L, NCKIPSD, NCOA1, NCOA2, NCOA3, NCOA5, NCOA6, NCOA7, NCOR1, NCOR2, NDC1, NDC80, NDE1, NDEL1, NDRG1, NDRG2, NDRG3,
NDUFA6, NDUFAF2, NDUFAF4, NDUFB10, NDUFB4, NDUFV3, NECAP1, NECAP2, NECTIN2, NEDD1, NEDD4, NEDD4L, NEIL2, NEIL3, NEK1, NEK2, NEK4, NEK6, NEK7, NEK9, NELFA, NELFB, NELFE, NEMF, NES,
NET1, NEU3, NEURL4, NEXN, NF1, NFAT5, NFATC1, NFATC2, NFATC2IP, NFATC3, NFE2L2, NFIA, NFIC, NFIL3, NFIX, NFKB1, NFKB2, NFKBIE, NFRKB, NFX1, NFXL1, NFYA, NGDN, NGLY1, NHEJ1,
NHERF1, NHERF2, NIBAN1, NIBAN2, NIFK, NIN, NIPBL, NISCH, NKAP, NKRF, NKTR, NLK, NLN, NLRP1, NLRP2, NMD3, NME1, NMI, NMNAT1, NMT1, NMT2, NOA1, NOAZFP, NOB1, NOC2L,
NOC3L, NOL10, NOL4L, NOL6, NOL7, NOL8, NOL9, NOLC1, NOM1, NONO, NOP14, NOP16, NOP2, NOP53, NOP56, NOP58, NOS1AP, NOS3, NOSIP, NOSTRIN, NPAT, NPHP4, NPM1, NPM3, NR2C1,
NR2C2, NR3C1, NRBF2, NRBP1, NRBP2, NRDC, NRIP1, NSD1, NSD2, NSD3, NSDHL, NSF, NSFL1C, NSL1, NSMCE2, NSMCE3, NSMCE4A, NSRP1, NSUN2, NSUN4, NSUN5, NT5C, NT5C2, NTHL1, NUCKS1,
NUCLEOLIN, NUDC, NUDCD1, NUDCD2, NUDT19, NUDT5, NUDT9, NUF2, NUFIP1, NUFIP2, NUMA1, NUMB, NUMBL, NUP107, NUP133, NUP153, NUP155, NUP160, NUP188, NUP205, NUP210, NUP214, NUP35, NUP42, NUP50,
NUP58, NUP62, NUP88, NUP93, NUP98, NUSAP1, NVL, NXF1, NXF2, NXF2B, OARD1, OBI1, OBSCN, OBSL1, OCIAD1, ODF2, OFD1, OGA, OGFR, OGT, OIP5, OPTN, ORC1, ORC2, ORC3,
ORC6, OSBP, OSBP2, OSBPL11, OSBPL3, OSBPL5, OSBPL6, OSBPL7, OSBPL8, OSBPL9, OSTM1, OTUD3, OTUD4, OTUD5, OTUD7B, OXA1L, OXR1, OXSR1, P2RX5, PA2G4, PABPC1, PABPC4, PABPN1, PACS1, PACS2,
PACSIN2, PACSIN3, PAFAH1B1, PAFAH1B2, PAFAH1B3, PAGE1, PAICS, PAK1, PAK1IP1, PAK2, PAK4, PALB2, PALM, PALM3, PALS1, PAN2, PAN3, PANK2, PANK4, PAPOLA, PAPOLG, PARD3, PARD3B, PARD6B, PARG,
PARN, PARP1, PARP12, PARP14, PARP4, PARVB, PASK, PATL1, PAXBP1, PAXIP1, PAXX, PBDC1, PBK, PBRM1, PBX2, PBXIP1, PCBP1, PCBP2, PCF11, PCGF6, PCIF1, PCM1, PCNP, PCNT, PCNX3,
PCSK9, PCTP, PCYT1A, PCYT2, PDAP1, PDCD11, PDCD2L, PDCD4, PDCD5, PDCD6IP, PDCL, PDCL3, PDE12, PDE3B, PDE4A, PDE8A, PDHA1, PDIA6, PDLIM1, PDLIM4, PDLIM5, PDLIM7, PDS5A, PDS5B, PDXDC1,
PDXK, PDZD8, PEA15, PEAK1, PEBP1, PELP1, PER1, PER3, PEX1, PEX11G, PEX14, PEX19, PEX5, PFAS, PFDN5, PFKFB2, PFKFB3, PFKM, PFKP, PFN1, PGAM1, PGAM5, PGK1, PGM2, PGM2L1,
PGM3, PGR, PGRMC1, PGRMC2, PHACTR1, PHACTR2, PHACTR4, PHAX, PHB2, PHC2, PHC3, PHETA1, PHF1, PHF10, PHF12, PHF14, PHF19, PHF2, PHF20, PHF21A, PHF23, PHF3, PHF5A, PHF6, PHF8,
PHIP, PHKA1, PHKA2, PHKB, PHKG2, PHLDA2, PHLDB1, PHLPP2, PHRF1, PHTF1, PI4K2A, PI4KA, PI4KB, PIAS1, PICALM, PIEZO1, PIF1, PIGA, PIGB, PIGW, PIH1D1, PIK3AP1, PIK3C2A, PIK3C3, PIK3CD,
PIK3R1, PIK3R2, PIK3R4, PIKFYVE, PIM1, PIMREG, PIN1, PIP4K2A, PIP4P2, PIP5K1A, PIP5K1B, PITPNM1, PITPNM2, PJA1, PJA2, PKLR, PKM, PKMYT1, PKN1, PKN2, PKN3, PKP2, PKP3, PKP4, PLAA,
PLCB3, PLCD1, PLCD3, PLCG1, PLCL1, PLD1, PLEC, PLEKHA2, PLEKHA3, PLEKHA4, PLEKHA5, PLEKHF2, PLEKHG2, PLEKHG4, PLEKHM1, PLEKHM2, PLEKHN1, PLIN2, PLIN3, PLK1, PLK4, PLPBP, PLRG1, PLXNA3, PML,
PMS2, PNISR, PNKP, PNMT, PNN, PNP, PNPLA2, PNPLA6, PNPO, PNPT1, POC5, PODXL2, POGZ, POLA1, POLA2, POLD2, POLD3, POLDIP3, POLE, POLG2, POLM, POLR1A, POLR1B, POLR1C, POLR1F,
POLR1G, POLR2A, POLR2B, POLR3D, POLR3E, POLR3G, POM121, POM121C, POMGNT1, POMT2, POP1, POP4, POR, POU2F1, POU3F2, PPA2, PPARGC1B, PPDPF, PPFIA1, PPFIA3, PPFIBP1, PPFIBP2, PPHLN1, PPIA, PPID,
PPIE, PPIG, PPIL1, PPIL2, PPIL4, PPIP5K1, PPIP5K2, PPM1D, PPM1E, PPM1F, PPM1G, PPM1H, PPM1J, PPME1, PPP1CA, PPP1CB, PPP1CC, PPP1R10, PPP1R11, PPP1R12A, PPP1R12B, PPP1R12C, PPP1R13L, PPP1R14A, PPP1R14B,
PPP1R14C, PPP1R15A, PPP1R15B, PPP1R16A, PPP1R16B, PPP1R18, PPP1R2, PPP1R35, PPP1R37, PPP1R3D, PPP1R3E, PPP1R3F, PPP1R7, PPP1R8, PPP2R5A, PPP2R5B, PPP2R5D, PPP2R5E, PPP3CA, PPP3CC, PPP4R1, PPP4R2, PPP4R3A, PPP4R3B, PPP6R1,
PPP6R2, PPP6R3, PPRC1, PQBP1, PRAME, PRC1, PRCC, PRDM10, PRDM2, PRDX1, PRDX6, PREX1, PRICKLE3, PRIM1, PRIMPOL, PRKAA1, PRKAB1, PRKAB2, PRKAR1A, PRKAR1B, PRKAR2A, PRKAR2B, PRKCA, PRKCB, PRKCD,
PRKCH, PRKCI, PRKCQ, PRKD2, PRKD3, PRKDC, PRKRA, PRMT1, PRMT2IP, PRMT3, PRMT6, PRORP, PRP4K, PRPF3, PRPF31, PRPF38A, PRPF38B, PRPF40A, PRPF40B, PRPF6, PRPF8, PRPSAP1, PRPSAP2, PRR11, PRR5,
PRRC1, PRRC2A, PRRC2B, PRRC2C, PRRT3, PRXL2B, PSAT1, PSD4, PSEN1, PSEN2, PSIP1, PSMA1, PSMA2, PSMA3, PSMA4, PSMA5, PSMA6, PSMB1, PSMB10, PSMB4, PSMB6, PSMC1, PSMC3, PSMC5, PSMC6,
PSMD1, PSMD11, PSMD14, PSMD2, PSMD3, PSMD4, PSMD8, PSME2, PSME3, PSME3IP1, PSME4, PSMF1, PSMG1, PSMG2, PSPC1, PSRC1, PTBP1, PTBP3, PTCD2, PTCD3, PTDSS1, PTDSS2, PTGES3, PTGES3L-AARSD1, PTGR3,
PTK2, PTK2B, PTMA, PTMS, PTPDC1, PTPN1, PTPN11, PTPN12, PTPN18, PTPN2, PTPN21, PTPN22, PTPN23, PTPN7, PTPN9, PTPRA, PTPRC, PTRH2, PTS, PUF60, PUM1, PUM2, PURA, PURB, PUS1,
PUS10, PUS3, PUS7, PUS7L, PWP1, PWWP2B, PXN, PYCR1, PYCR2, PYGO2, PYM1, QARS, QKI, QTRT1, R3HCC1, R3HCC1L, R3HDM1, R3HDM2, RAB11FIP1, RAB11FIP2, RAB11FIP3, RAB11FIP4, RAB11FIP5, RAB12, RAB1A,
RAB23, RAB27A, RAB2B, RAB31, RAB35, RAB3GAP1, RAB3GAP2, RAB3IL1, RAB3IP, RAB4A, RAB4B, RAB4BP, RAB6A, RAB7A, RAB8A, RABEP1, RABEP2, RABEPK, RABGAP1, RABGAP1L, RABGEF1, RABGGTB, RACGAP1, RACK1, RAD17,
RAD18, RAD21, RAD23A, RAD23B, RAD50, RAD51AP1, RAD51C, RAD52, RAD54B, RAD54L, RAD54L2, RAD9A, RADIL, RAF1, RAI1, RAI14, RALBP1, RALGAPA1, RALGAPA2, RALGAPB, RALGPS2, RALY, RAMAC, RAN, RANBP1,
RANBP10, RANBP2, RANBP3, RANBP9, RANGAP1, RAP1GAP, RAPGEF1, RAPGEF2, RAPGEF6, RASA1, RASA3, RASGRP4, RASSF5, RAVER1, RB1, RB1CC1, RBBP4, RBBP6, RBBP7, RBBP8, RBL1, RBL2, RBM10, RBM12, RBM12B,
RBM14, RBM14-RBM4, RBM15, RBM15B, RBM17, RBM20, RBM22, RBM23, RBM25, RBM26, RBM27, RBM28, RBM3, RBM33, RBM34, RBM39, RBM4, RBM45, RBM5, RBM6, RBM7, RBM8A, RBMX, RBMX2, RBSN,
RBX1, RC3H1, RC3H2, RCC1, RCC2, RCHY1, RCN2, RCOR1, RCOR2, RCOR3, RCSD1, RDH13, RECQL, RECQL5, REEP3, REEP4, REEP5, RELT, REPIN1, REPS1, RER1, RERE, REST, RETREG2, RETREG3,
REV3L, REXO1, REXO2, REXO4, RFC1, RFC2, RFC3, RFC4, RFESD, RFFL, RFLNB, RFWD3, RFX1, RFX2, RFX5, RFX7, RGCC, RGL2, RGS3, RHBDF2, RHOG, RHOXF2, RIC1, RIC8A, RICTOR,
RIF1, RILPL1, RILPL2, RING1, RIOK1, RIOK2, RIOK3, RIPK1, RIPK2, RIPOR1, RIPOR3, RLF, RLIM, RMC1, RMDN3, RMI1, RMI2, RMP64, RNASEH1, RNASEH2A, RNASEH2B, RNASEH2C, RNF10, RNF11, RNF113A,
RNF126, RNF138, RNF139, RNF14, RNF168, RNF169, RNF2, RNF20, RNF213, RNF214, RNF216, RNF31, RNF34, RNF40, RNF5, RNF8, RNPC3, RNPEP, RO60, ROCK1, ROCK2, RPA1, RPAIN, RPAP1, RPAP2,
RPAP3, RPGR, RPIA, RPL12, RPL13, RPL14, RPL15, RPL18, RPL18A, RPL19, RPL22, RPL24, RPL27A, RPL29, RPL3, RPL30, RPL32, RPL35, RPL4, RPL5, RPL7, RPLP0, RPLP2, RPP30, RPP38,
RPRD1A, RPRD1B, RPRD2, RPS11, RPS13, RPS14, RPS17, RPS19BP1, RPS2, RPS20, RPS26, RPS27, RPS28, RPS3, RPS3A, RPS5, RPS6, RPS6KA1, RPS6KA3, RPS6KA4, RPS6KB1, RPS6KB2, RPS6KC1, RPS8, RPS9,
RPSA, RPTOR, RPUSD2, RPUSD3, RRAGA, RRAGC, RRAS2, RRBP1, RREB1, RRM1, RRM2, RRN3, RRP1, RRP12, RRP15, RRP1B, RRP8, RRS1, RSBN1L, RSF1, RSL1D1, RSRC2, RTCB, RTF1, RTF2,
RTN3, RTN4, RTTN, RUBCN, RUNX1, RUSC2, RUSF1, RUVBL2, RXRA, RYBP, S100PBP, SAAL1, SAC3D1, SACK1A, SACK1D, SACK1G, SACK1H, SACS, SAE1, SAFB, SAFB2, SAGE1, SALL2, SAMD1, SAMD4A,
SAMD4B, SAMHD1, SAMSN1, SAP130, SAP30, SAP30BP, SAR1A, SART1, SART3, SASH1, SASS6, SATB2, SAXO6, SBF1, SBNO1, SCAF1, SCAF11, SCAF4, SCAF8, SCAMP2, SCAMP3, SCAMP4, SCAP, SCCPDH, SCD,
SCFD1, SCML2, SCNM1, SCRIB, SCRN2, SCYL2, SCYL3, SDAD1, SDCBP, SDCCAG8, SDE2, SDF2L1, SDF4, SEC13, SEC16A, SEC23IP, SEC24B, SEC24C, SEC24D, SEC31A, SEC61A1, SEC61B, SEC61G, SEC62, SEH1L,
SELPLG, SEMA4B, SEMA4C, SEMA4G, SENP1, SENP2, SENP3, SENP6, SENP7, SEPSECS, SEPTIN11, SEPTIN2, SEPTIN5, SEPTIN6, SEPTIN7, SEPTIN8, SEPTIN9, SERBP1, SERGEF, SERINC1, SERPINB1, SERPINB6, SERPINH1, SESN2, SET,
SETD1A, SETD1B, SETD2, SETDB1, SETMAR, SETX, SF1, SF3A1, SF3A2, SF3A3, SF3B1, SF3B2, SF3B3, SFMBT1, SFPQ, SFR1, SFSWAP, SGMS1, SGO1, SGPP1, SGTA, SH2B1, SH2B3, SH2D3A, SH2D3C,
SH3BP1, SH3BP2, SH3BP5, SH3BP5L, SH3GL1, SH3GL3, SH3GLB2, SH3KBP1, SH3PXD2A, SHARPIN, SHB, SHC1, SHCBP1, SHKBP1, SHMT2, SHROOM1, SHTN1, SIAH2, SIGLEC5, SIGLEC6, SIK2, SIK3, SIN3A, SIPA1, SIPA1L1,
SIPA1L3, SIRAL1, SIRAL2, SIRT1, SIRT2, SIRT6, SKA2, SKA3, SKAP2, SKI, SKIC2, SKIL, SKP2, SLAIN2, SLBP, SLC12A2, SLC12A4, SLC12A6, SLC12A9, SLC15A4, SLC16A1, SLC17A5, SLC18B1, SLC19A1, SLC19A2,
SLC1A4, SLC1A5, SLC20A1, SLC20A2, SLC23A2, SLC25A1, SLC25A11, SLC25A13, SLC25A46, SLC29A1, SLC29A2, SLC29A3, SLC2A1, SLC2A13, SLC30A1, SLC30A6, SLC31A1, SLC33A1, SLC35A5, SLC35B2, SLC35F2, SLC35F5, SLC35H1, SLC38A1, SLC38A2,
SLC38A6, SLC38A7, SLC39A3, SLC39A6, SLC3A2, SLC43A1, SLC43A2, SLC43A3, SLC45A4, SLC46A1, SLC4A1AP, SLC4A2, SLC4A7, SLC5A3, SLC6A8, SLC6A9, SLC7A11, SLC7A5, SLC7A6OS, SLC9A1, SLCO2B1, SLCO4A1, SLF1, SLF2, SLIRP,
SLK, SLMAP, SLTM, SLU7, SLX4, SMAD2, SMAD3, SMAP2, SMARCA2, SMARCA4, SMARCA5, SMARCAD1, SMARCAL1, SMARCC1, SMARCC2, SMARCD2, SMARCE1, SMC1A, SMC3, SMC4, SMC5, SMC6, SMCHD1, SMCR8, SMG1,
SMG5, SMG6, SMG7, SMG8, SMG9, SMN1, SMN2, SMNDC1, SMPD4, SMS, SMTN, SMYD3, SNAP23, SNAP29, SNAPC4, SNAPIN, SND1, SNIP1, SNRK, SNRNP200, SNRNP27, SNRNP70, SNRPA, SNRPA1, SNRPC,
SNRPD2, SNTA1, SNTB2, SNU13, SNUPN, SNW1, SNX1, SNX15, SNX17, SNX2, SNX27, SNX29, SNX33, SNX4, SNX5, SNX9, SOAT1, SOCS2, SON, SORBS1, SORBS3, SORT1, SOS1, SOX18, SOX5,
SOX6, SP1, SP100, SP110, SP140L, SP2, SP3, SP4, SP8, SPAG5, SPAG7, SPAG9, SPART, SPAST, SPATA2, SPATS2L, SPC24, SPC25, SPCS1, SPDL1, SPECC1, SPECC1L, SPEG, SPEN, SPHK2,
SPICE1, SPIN1, SPIRE1, SPIRE2, SPN, SPNS1, SPR, SPRED1, SPRED2, SPRTN, SPRY2, SPRY4, SPTA1, SPTAN1, SPTB, SPTBN1, SPTBN2, SPTY2D1, SQSTM1, SRA1, SRBD1, SRC, SRCAP, SREBF1, SREBF2,
SREK1, SREK1IP1, SRF, SRFBP1, SRGAP2, SRP54, SRP72, SRPK1, SRPK2, SRPRA, SRPRB, SRRM1, SRRM2, SRRT, SRSF1, SRSF10, SRSF11, SRSF2, SRSF3, SRSF4, SRSF5, SRSF6, SRSF7, SRSF9, SRXN1,
SSB, SSBP1, SSBP2, SSBP3, SSBP4, SSH1, SSH2, SSR1, SSR3, SSRP1, SSX1, SSX2B, SSX2IP, STAG1, STAG2, STAMBP, STARD3NL, STARD8, STAT1, STAT2, STAT3, STAT5A, STAT5B, STAU1, STAU2,
STEAP3, STIL, STIM1, STIM2, STIP1, STK10, STK11, STK11IP, STK17A, STK24, STK26, STK3, STK32C, STK38, STK38L, STK39, STK4, STMN1, STOML1, STOML2, STON2, STRADA, STRAP, STRBP, STRIP1,
STRIP2, STRN, STRN3, STRN4, STT3B, STUB1, STX10, STX12, STX17, STX18, STX4, STX6, STX7, STXBP2, STXBP4, STXBP5, STYX, SUB1, SUCO, SUDS3, SUGP1, SUGP2, SUGT1, SUMO1, SUN1,
SUN2, SUPT16H, SUPT20H, SUPT5H, SUPT6H, SUPV3L1, SURF2, SURF6, SUV39H1, SUV39H2, SUZ12, SVIP, SYAP1, SYDE2, SYMPK, SYNCRIP, SYNGR2, SYNJ1, SYNJ2, SYNRG, SYTL1, SYTL4, SYVN1, SZT2, TAB1,
TAB2, TAB3, TACC1, TACC3, TADA2A, TAF10, TAF12, TAF15, TAF1C, TAF1D, TAF2, TAF3, TAF4, TAF4B, TAF6, TAF6L, TAF7, TAF8, TAF9, TAF9B, TAGLN2, TAL1, TALDO1, TANC2, TANK,
TAOK1, TAOK2, TAOK3, TARDBP, TARS1, TARS3, TASOR, TASOR2, TAX1BP1, TBC1D10A, TBC1D10B, TBC1D12, TBC1D14, TBC1D15, TBC1D22A, TBC1D22B, TBC1D23, TBC1D24, TBC1D25, TBC1D2B, TBC1D31, TBC1D4, TBC1D5, TBC1D9B, TBCB,
TBCC, TBCE, TBCEL, TBK1, TBKBP1, TBL1XR1, TBL3, TBX1, TBX15, TC2N, TCEA1, TCERG1, TCF12, TCF20, TCF25, TCF3, TCF4, TCOF1, TCP1, TCP11L1, TDP1, TDP2, TDRD3, TDRD7, TDRKH,
TEAD3, TECPR1, TELO2, TENT2, TENT4B, TEPSIN, TERF1, TERF2, TERF2IP, TESK2, TET1, TET2, TEX10, TEX2, TEX264, TFAM, TFAP4, TFDP1, TFDP2, TFE3, TFEB, TFG, TFIP11, TFPT, TFR2,
TFRC, TGS1, THAP12, THAP3, THAP4, THAP7, THEMIS2, THOC1, THOC2, THOC5, THOC6, THOC7, THOP1, THRAP3, THUMPD1, TICRR, TIMELESS, TIMM13, TIMM44, TIMM50, TIMM8A, TINF2, TIPIN, TIPRL, TJAP1,
TJP1, TJP2, TJP3, TK1, TKT, TLE3, TLE4, TLK1, TLK2, TLN1, TLR1, TMBIM1, TMC6, TMC7, TMC8, TMCC1, TMCC2, TMEM106B, TMEM115, TMEM126B, TMEM131, TMEM154, TMEM160, TMEM161A, TMEM179B,
TMEM184C, TMEM192, TMEM201, TMEM209, TMEM230, TMEM237, TMEM245, TMEM259, TMEM39B, TMEM41B, TMEM44, TMEM50A, TMEM51, TMEM63B, TMEM87B, TMEM9, TMEM94, TMEM9B, TMF1, TMOD3, TMPO, TMSB10, TMSB4X, TMUB1, TMX1,
TMX2, TNFAIP1, TNFAIP3, TNFRSF10A, TNFRSF1B, TNFRSF8, TNIK, TNIP1, TNIP2, TNK1, TNK2, TNPO3, TNRC18, TNRC6A, TNRC6B, TNRC6C, TNS1, TOB1, TOB2, TOE1, TOGARAM1, TOM1, TOM1L1, TOMM20, TOMM22,
TOMM34, TOMM70, TONSL, TOP1, TOP2A, TOP2B, TOPBP1, TOPORS, TOR1AIP1, TOR1AIP2, TOR4A, TOX4, TP53BP1, TP53BP2, TP53RK, TPD52L1, TPD52L2, TPI1, TPM3, TPMT, TPR, TPRN, TPX2, TRA2A, TRA2B,
TRAF2, TRAF3, TRAF7, TRAFD1, TRAK1, TRAK2, TRAM1, TRAP1, TRAPPC10, TRAPPC12, TRAPPC2, TRAPPC2B, TRAPPC5, TRAPPC8, TRAPPC9, TRIB3, TRIM21, TRIM24, TRIM25, TRIM28, TRIM3, TRIM32, TRIM33, TRIM35, TRIM37,
TRIM47, TRIM5, TRIM56, TRIP10, TRIP11, TRIP12, TRIP4, TRIP6, TRIT1, TRMT1, TRMT10A, TRMT10C, TRMT13, TRMT1L, TRMT2A, TRMT44, TRMT6, TROAP, TRPM7, TRPS1, TRPT1, TRPV2, TRRAP, TRUB1, TSC1,
TSC2, TSC22D4, TSEN15, TSEN54, TSFM, TSG101, TSHZ1, TSLIG2, TSN, TSNARE1, TSPYL6, TTBK2, TTC1, TTC14, TTC19, TTC28, TTC7A, TTC7B, TTF1, TTF2, TTI1, TTK, TTLL12, TUBA4A, TUBB,
TUBB4B, TUBB6, TUBGCP3, TULP4, TUT4, TUT7, TWF1, TXLNA, TXLNG, TXNDC9, TXNIP, TXNL1, TYMS, TYRO3, U2AF1, U2AF2, U2SURP, UBA1, UBA2, UBA5, UBA6, UBAP1, UBAP2, UBAP2L, UBE2I,
UBE2J1, UBE2K, UBE2O, UBE2S, UBE4B, UBL4A, UBN1, UBN2, UBQLN1, UBQLN4, UBR1, UBR2, UBR4, UBR5, UBR7, UBTF, UBXN1, UBXN2B, UBXN4, UBXN7, UCHL3, UCK1, UCKL1, UFD1, UFL1,
UGP2, UIMC1, ULBP3, ULK1, UMPS, UNC13B, UNC13D, UNC45A, UNC50, UNC93B1, UNG, UNK, UPF1, UPF2, UPF3B, UQCRQ, URGCP, URI1, USO1, USP1, USP10, USP11, USP14, USP15, USP16,
USP19, USP20, USP21, USP24, USP25, USP28, USP32, USP34, USP35, USP36, USP37, USP39, USP42, USP45, USP47, USP48, USP5, USP54, USP6NL, USP7, USP8, USP9X, USPL1, UTP11, UTP14A,
UTP18, UTP20, UTP25, UTP3, UVRAG, UVSSA, VAC14, VAMP3, VAMP4, VAMP7, VAMP8, VAPA, VAPB, VARS1, VASP, VCL, VCP, VCPIP1, VDAC1, VDAC2, VDAC3, VGLL4, VIM, VIPAS39, VIRMA,
VPS13A, VPS13B, VPS13C, VPS13D, VPS18, VPS26B, VPS35L, VPS37A, VPS45, VPS4B, VPS50, VPS51, VPS52, VPS54, VPS72, VPS8, VRK1, VRK2, VRK3, VSIR, VTI1B, WAC, WAPL, WARS1, WAS,
WASF1, WASF2, WASH6P, WASHC2A, WASHC2C, WASHC4, WASHC5, WBP11, WBP1L, WDCP, WDFY3, WDHD1, WDR11, WDR12, WDR20, WDR24, WDR26, WDR3, WDR33, WDR36, WDR4, WDR43, WDR44, WDR46, WDR47,
WDR55, WDR59, WDR62, WDR7, WDR70, WDR74, WDR75, WDR77, WDTC1, WEE1, WHRN, WIPF1, WIPF2, WIPF3, WIPI2, WIZ, WNK1, WNK4, WRAP53, WRAP73, WRN, WRNIP1, WTAP, WWP2, XAB2,
XBP1, XIRP1, XPA, XPC, XPO1, XPO4, XPO6, XPO7, XPR1, XRCC1, XRCC2, XRCC4, XRCC5, XRCC6, XRN1, XRN2, YAF2, YARS1, YBX1, YBX3, YEATS2, YIF1A, YIPF5, YJU2B, YKT6,
YLPM1, YME1L1, YRDC, YTHDC1, YTHDC2, YTHDF1, YTHDF2, YWHAB, YWHAE, YWHAG, YWHAZ, YY1, YY1AP1, ZBED4, ZBTB17, ZBTB21, ZBTB22, ZBTB3, ZBTB33, ZBTB34, ZBTB35, ZBTB40, ZBTB43, ZBTB44, ZBTB46,
ZBTB48, ZBTB5, ZBTB7A, ZC3H11A, ZC3H12A, ZC3H13, ZC3H14, ZC3H15, ZC3H18, ZC3H3, ZC3H4, ZC3H6, ZC3H7A, ZC3H7B, ZC3H8, ZC3HAV1, ZC3HC1, ZCCHC17, ZCCHC7, ZCCHC8, ZCCHC9, ZDHHC14, ZDHHC18, ZDHHC2, ZDHHC20,
ZDHHC5, ZDHHC8, ZEB1, ZEB2, ZFAND5, ZFC3H1, ZFP36, ZFP36L1, ZFP36L2, ZFP64, ZFPM1, ZFPM2, ZFR, ZFYVE16, ZFYVE19, ZFYVE26, ZFYVE28, ZFYVE9, ZGRF1, ZHX1, ZHX3, ZKSCAN1, ZKSCAN3, ZKSCAN5, ZKSCAN8,
ZMYM2, ZMYM3, ZMYM4, ZMYM6, ZMYND11, ZMYND8, ZNF106, ZNF143, ZNF148, ZNF184, ZNF185, ZNF202, ZNF205, ZNF217, ZNF232, ZNF239, ZNF24, ZNF263, ZNF275, ZNF280B, ZNF280C, ZNF280D, ZNF281, ZNF282, ZNF286A,
ZNF3, ZNF318, ZNF322, ZNF326, ZNF335, ZNF358, ZNF367, ZNF385A, ZNF394, ZNF395, ZNF397, ZNF407, ZNF408, ZNF428, ZNF444, ZNF446, ZNF451, ZNF507, ZNF513, ZNF521, ZNF551, ZNF574, ZNF579, ZNF580, ZNF592,
ZNF608, ZNF609, ZNF629, ZNF638, ZNF639, ZNF641, ZNF644, ZNF652, ZNF668, ZNF687, ZNF691, ZNF692, ZNF740, ZNF768, ZNF777, ZNF784, ZNF792, ZNF800, ZNF830, ZNF84, ZNF852, ZNHIT2, ZNHIT3, ZNHIT6, ZNRF1,
ZNRF2, ZRANB2, ZRSR2, ZSCAN22, ZSCAN29, ZSWIM8, ZW10, ZYX, ZZEF1, ZZZ3
